Organism: Homo sapiens
Source: Harmonizome dataset CTD Gene-Chemical Interactions
Set type: chemical
Association: gene-chemical associations by manual literature curation
Measurement: association by literature curation

Genes (11):
ABCB1, ABCB11, ABCC2, ABCG2, IL6, IRF3, LEP, PPARA, RXRA, SLCO1B1, STAT1

Gene list: pitavastatin
Link: http://ctdbase.org/detail.go?type=chem&acc=C108475
